Organism: Homo sapiens
Source: Harmonizome dataset DISEASES Text-mining Gene-Disease Association Evidence Scores
Set type: disease
Association: gene-disease associations from automated text-mining of biomedical literature
Measurement: association by text-mining

Genes (251):
DMPK, MBNL1, CNBP, CELF1, SIX5, MBNL2, APOC2, DMWD, MBNL3, CLCN1, CEBPD, ATP2A1, CDC42, MTMR1, INSR, AFF2, ELAVL4, TWNK, NEK6, FEN1, HSPB2, ELAVL2, YIPF7, CELF2, KCNN3,
CDC42BPA, TXLNB, MYOD1, INS, CELF4, RYR1, ZNF37A, MYOG, SCN4A, CKM, MTM1, PRKCG, DMD, MSH3, DNAH8, AR, CDC42BPG, ZNF875, ERCC1, BIN1, BCAM, ELAVL3, MEF2A, ZNF274, CIT,
TNNT2, DDX5, ATXN3, MSH2, C9orf72, MAPT, ELAVL1, PEPD, RSPH6A, RIPK4, AMPD1, TNNT3, TUT4, CLSPN, U2AF2, SNRPA, RAB4A, DMAP1, LDB3, PCBP2, ZNF3, SAMD4A, ZNF711, FRG1, CTCF,
PIK3C2A, MAB21L1, SSBP3, FKTN, SAR1A, CRYAB, RAP2B, RAB1B, TTN, MYEF2, ARF3, MTMR14, FGD5, ZNF763, ZNF501, KLK1, ZNF629, ZNF569, APOC1, FMR1, ZNF44, PPFIA3, TRH, TIPIN, SRSF7,
DICER1, LRBA, BCL6B, MT-ATP8, MYO18A, RSPH4A, HRC, CYP2A13, DDX17, ZKSCAN7, MYOM1, PLEK, HTT, CACNA1S, AMPH, MSH6, MIR133B, MEF2C, CASQ2, TNNT1, ZNF436, GPR4, MAP7, NDP, ZFP64,
HCRT, POMC, SIX4, SRA1, CA3, EMD, TPRG1L, FRG2, CRH, TACC2, RPL14, TMEM185A, HNRNPC, PABPN1, PDLIM3, STAU1, SARNP, SRSF9, FCGRT, APOE, SP1, KCND3, TYRO3, EPB41, HSPB6,
CCND3, ADO, AMFR, IGF1, CDK20, PPFIA1, GGT1, DNM2, PTBP1, CRYM, ROCK2, MYF5, HLF, TSPAN1, DTNA, MB, MIR181C, PSD, DYM, SRSF2, MEGF6, XPO5, JPH3, MNX1, SMARCA5,
DDX6, MORF4, FRG2B, SIRPA, PLN, LARGE1, BLTP1, MAP6, PYY, DNAJB6, COQ2, IGFBP3, LRPPRC, CHN1, MYLK3, ROCK1P1, HCRTR1, CTNNA2, C3, ACTN1, CKB, BCL3, CASQ1, MCM4, TSPAN7,
MEF2D, RPS17, PRL, MYH6, ROCK1, MN1, SPEN, HCCS, RAE1, WNT5B, PAK4, GHRH, DLX3, ATP1A3, LMNA, NDUFB11, SORBS1, TIMELESS, STMN2, RBFOX1, MANF, GNRH1, SRSF1, FBN2, CYP2A6,
TRPM4, RRAS, ATP2B1, DDX1, MRC1, CELSR3, RASGRP1, MIR191, LY96, PRP4K, PNMA2, TLK1, ENO3, MIR27B, MMACHC, PML, BEAN1, EIF6, MIR107, NGF, CAV3, RAB3A, MAP4K5, PABPC1, SULT2A1,
TDP1

Gene list: myotonic dystrophy type 1
A myotonic disease that is characterized by progressive muscle wasting and weakness affecting the distal skeletal and smooth muscles of lower legs, hands, neck, and face along with myotonia and cataracts and has_physical_basis_in the autosomal dominant inheritance of the DMPK gene containing an expansion of a CTG trinucleotide repeat in the non-coding region. (Human Disease Ontology, DOID_11722)
